# compound 20 [PMID: 37522273]

Organism: Homo sapiens
Source: Probes & Drugs

Targets (11):
- TP53 (tumor protein p53): biochemical pActivity 4.5
- ALDH1A1 (aldehyde dehydrogenase 1 family member A1): biochemical pActivity 5.05
- S1PR1 (sphingosine-1-phosphate receptor 1): biochemical pActivity 5.14
- TGR: biochemical pActivity 5.2
- SMN1 (survival of motor neuron 1, telomeric): biochemical pActivity 4.65
- S1PR4 (sphingosine-1-phosphate receptor 4): cellular pActivity 5.67
- MITF (melanocyte inducing transcription factor): cellular pActivity 4.81
- RORC (RAR related orphan receptor C): biochemical pActivity 5.75
- NPR1 (natriuretic peptide receptor 1): agonist; biochemical pActivity 6.29
- HTT (huntingtin): biochemical pActivity 4.85
- MAPT (microtubule associated protein tau): biochemical pActivity 4.75
